Organism: Macaca mulatta
Source: Gene Ontology annotations
Aspect: biological process
Evidence codes: IEA electronic annotation

Genes annotated directly (2):
- NOX1 (NADPH oxidase 1): involved in, IEA
- PARK7 (Parkinsonism associated deglycase): involved in, IEA

Further genes annotated to more specific terms (20):
A0A5F8AKU6, ACOX1, APOA4, CAT, DUOX1, DUOX2, DUOXA1, DUOXA2, GPX1, GPX3, HAO1, HAO2, MPO, PRDX1, PRDX2, PRDX3, PRDX4, PRDX5, PXDN, SOD1

GO term: hydrogen peroxide metabolic process
The chemical reactions and pathways involving hydrogen peroxide (H2O2), a potentially harmful byproduct of aerobic cellular respiration which can cause damage to DNA.
Identifier: GO:0042743
Synonyms: H2O2 metabolic process; hydrogen peroxide metabolism
Parent terms: is a reactive oxygen species metabolic process
Child terms with annotated genes: hydrogen peroxide catabolic process (12); hydrogen peroxide biosynthetic process (8); detoxification of hydrogen peroxide (2)
